Organism: Saccharomyces cerevisiae S288C
Source: Alliance of Genome Resources disease annotations
Evidence codes: IEA electronic annotation; ISS sequence or structural similarity

Associated genes (7):
- MET13 (methylenetetrahydrofolate reductase (NAD(P)H) MET13): implicated via orthology, IEA based on MTHFR (Hsa)
- ARH1 (NADPH-adrenodoxin reductase): implicated, ISS based on FDXR (Hsa) PMID:28965846
- MHT1 (S-adenosylmethionine-homocysteine S-methyltransferase MHT1): implicated via orthology, IEA based on MTR (Hsa)
- UGA1 (4-aminobutyrate transaminase): implicated via orthology, IEA based on Abat (Rno)
- MET12 (methylenetetrahydrofolate reductase (NAD(P)H) MET12): implicated via orthology, IEA based on MTHFR (Hsa)
- FKH1 (forkhead family transcription factor FKH1): implicated via orthology, IEA based on FOXC1 (Hsa)
- SNU114 (U5 snRNP GTPase SNU114): implicated via orthology, IEA based on EFTUD2 (Hsa)

Further genes annotated to more specific terms (116):
PDE2, STV1, PIK1, HST2, CTT1, PDC2, VPS33, RFC1, OGG1, YVC1, MUP1, YCF1, PTP1, RTG3, BTS1, RAD3, YET3, OLE1, CCS1, YGL159W, SCS3, SLM3, ISM1, RPL38, RNR4,
NMA1, MGM1, SSA3, HES1, FEN2, AQY1, TIM8, ORC6, RNR2, SSA2, UBR1, PRS2, SSO1, MTO1, BAP2, BAP3, PEX1, NOB1, BCS1, PSF3, RAV1, SAC6, SSA4, SSA1, KRS1,
CDC14, SIR3, GPI12, YLR001C, SOD1, BDP1, MYO2, SLM5, YPR003C, NMA2, ACT1, OSH2, NPP2, VHT1, VIP1, ORC4, MYO4, PRS1, UBR2, MUP3, MYO1, CTA1, UBP10, SFH1, FOX2,
TRA1, DNF3, BOR1, VMA2, DIB1, PRS4, SEO1, POX1, CDC6, BNR1, HTS1, YOR289W, FUN26, GZF3, RRP4, SIF2, YFT2, MCM2, GNP1, ORC1, RSM23, NAM2, SNF5, CDC45, GTT2,
CYC8, PMC1, RPT2, BNI1, KES1, SOD2, NPP1, GAT1, MXR2, MRPS12, MCM5, DIE2, PRS3, TIM13, VPH1, AGP1

Disease: auditory system disease
A sensory system disease that is characterized by auditory dysfunction located in the auditory system.
Identifier: DOID:2742
Synonyms: ear and mastoid disease; ear disease; ear diseases; otological disease; otological diseases; otologic disease
Parent terms: is a sensory system disease; is a Otorhinolaryngologic Diseases
Child terms with annotated genes: tympanosclerosis (4); retrocochlear disease (12); inner ear disease (92); middle ear disease (5); Congenital Microtia (8); Hearing Disorders (101); Otitis (5)
